Pathway: Heme signaling
Species: Rattus norvegicus
Database: Reactome, Enrichment Map gene sets
Identifier: 10185777
Note: members projected from human orthologs

Genes (11):
Apoa1, Apob, Bach1, Clec1b, Hba1, Hbb-b1, Ly96, Pgrmc2, Slc46a1, Tlr4, Xpo1
